Innate lymphoid cell 1, Salivary gland
Mus musculus, CellMarker 2.0

Cell Ontology: CL:0001077
Papers: Multidimensional molecular controls defining NK/ILC6 identity in cancers. Seminars in immunology 2020 (PMID 33272899)
Tissue: Salivary gland
Condition: normal

Marker genes (11):
- CD253: review (PMID 33272899)
- Itgae (integrin alpha E, epithelial-associated): reported as CD103; review (PMID 33272899)
- Ncr1 (natural cytotoxicity triggering receptor 1): review (PMID 33272899)
- Cd200r1 (CD200 receptor 1): reported as CD200R; review (PMID 33272899)
- Il7r (interleukin 7 receptor): reported as CD127; review (PMID 33272899)
- Klrb1c (killer cell lectin-like receptor subfamily B member 1C): reported as CD161; review (PMID 33272899)
- Itgb3 (integrin beta 3): reported as CD61; review (PMID 33272899)
- Itga2 (integrin alpha 2): review (PMID 33272899)
- Cd69 (CD69 antigen): review (PMID 33272899)
- Itga1 (integrin alpha 1): review (PMID 33272899)
- Ptprc (protein tyrosine phosphatase receptor type C): review (PMID 33272899)
